microRNA set: PRKD2
Species: Homo sapiens
Database: miEAA, miRTarBase mature

microRNAs (27):
hsa-miR-590-3p, hsa-miR-378h, hsa-miR-3690, hsa-miR-3149, hsa-miR-744-3p, hsa-miR-422a, hsa-miR-7151-3p, hsa-miR-4775, hsa-miR-4254, hsa-miR-378i, hsa-miR-378f, hsa-miR-378d, hsa-miR-4438, hsa-miR-378e, hsa-miR-6872-3p, hsa-miR-378a-3p, hsa-miR-378c, hsa-miR-6501-5p, hsa-miR-3654, hsa-miR-4735-5p, hsa-miR-4715-3p, hsa-miR-4423-5p, hsa-miR-455-5p, hsa-miR-378b, hsa-miR-197-3p,
hsa-miR-411-5p, hsa-miR-1227-3p
